Organism: Homo sapiens
Source: DSigDB
Evidence: ChEMBL activity

Targets (1):
- CYP3A4 (cytochrome P450 family 3 subfamily A member 4): AC50 3981.07 nM; Potency 3981.1 nM

Compound: WAY-100635
